microRNA set: Depurination
Species: Homo sapiens
Database: miEAA, miRPathDB Reactome mature

microRNAs (33):
- hsa-miR-100-5p
- hsa-miR-1238-5p
- hsa-miR-1276
- hsa-miR-1287-5p
- hsa-miR-1293
- hsa-miR-138-5p
- hsa-miR-146a-3p
- hsa-miR-296-3p
- hsa-miR-31-5p
- hsa-miR-34a-5p
- hsa-miR-363-5p
- hsa-miR-3935
- hsa-miR-3940-5p
- hsa-miR-4483
- hsa-miR-4507
- hsa-miR-4758-5p
- hsa-miR-4766-5p
- hsa-miR-5004-3p
- hsa-miR-5693
- hsa-miR-615-3p
- hsa-miR-629-5p
- hsa-miR-652-3p
- hsa-miR-6745
- hsa-miR-6748-5p
- hsa-miR-6756-5p
- hsa-miR-6766-5p
- hsa-miR-6802-5p
- hsa-miR-6822-3p
- hsa-miR-6839-3p
- hsa-miR-760
- hsa-miR-8057
- hsa-miR-92b-5p
- hsa-miR-98-5p
